Structure: integumental system muscle
Species: Mus musculus
Database: Alliance of Genome Resources curated wild-type expression
Identifier: EMAPA:18187
Parent terms: part of integumental system; part of musculature
Child terms with annotated genes: integumental system superficial muscle (6); vibrissa arrector pili muscle (1); hair arrector pili muscle (1); skin muscle (5)
Aspect: anatomical structure

Genes expressed here (13):
- Cfl2 (cofilin 2, muscle): (TS23, RNA in situ) PMID:11809832
- Iffo1 (intermediate filament family orphan 1): (TS23, RNA in situ) PMID:21267068
- Sgcb (sarcoglycan, beta (dystrophin-associated glycoprotein)): (TS23, RNA in situ) PMID:21267068
- Sdr42e1 (short chain dehydrogenase/reductase family 42E, member 1): (TS23, RNA in situ) PMID:21267068
- Enpp2 (ectonucleotide pyrophosphatase/phosphodiesterase 2): (TS23, RNA in situ) PMID:21267068
- Nr3c1 (nuclear receptor subfamily 3, group C, member 1): (TS22, immunohistochemistry) PMID:19562035
- Sod1 (superoxide dismutase 1, soluble): (TS25, immunohistochemistry) PMID:18716442
- Six1 (sine oculis-related homeobox 1): (TS25, knock-in reporter) PMID:12783782
- Fhod3 (formin homology 2 domain containing 3): (TS23, RNA in situ) PMID:21267068
- Fzd4 (frizzled class receptor 4): (TS26, RNA in situ) PMID:15245425; (TS23, RNA in situ) PMID:15245425; 1 more
- Chtop (chromatin target of PRMT1): (TS24, immunohistochemistry) PMID:19858291
- Nes (nestin): (TS22, immunohistochemistry) PMID:19562035
- Cep41 (centrosomal protein 41): (TS23, RNA in situ) PMID:21267068

Further genes annotated to more specific terms (12):
Arnt, Aspn, Axl, Cdh15, Igf2bp1, Mc1r, Ncam1, Pax3, Pitx2, Prkaca, Tmod1, Zfp106
